Organism: Mus musculus
Source: Alliance of Genome Resources curated wild-type expression
Aspect: anatomical structure

Genes expressed here (27):
- Slc17a5 (solute carrier family 17 (anion/sugar transporter), member 5): (TS28, immunohistochemistry) PMID:16023578
- Rtn4rl1 (reticulon 4 receptor-like 1): (TS28, RNA in situ) PMID:14664809
- Gpr26 (G protein-coupled receptor 26): (TS28, RNA in situ) PMID:17363172
- Nrgn (neurogranin): (TS28, RNA in situ) PMID:20693275
- Bsg (basigin): (TS28, RNA in situ) PMID:9572580
- Elmo2 (engulfment and cell motility 2): (TS28, RNA in situ) PMID:31521773
- Sorcs3 (sortilin-related VPS10 domain containing receptor 3): (TS28, RNA in situ) PMID:24715575
- Tafa1 (TAFA chemokine like family member 1): (TS28, knock-in reporter) PMID:32123192
- Tub (TUB bipartite transcription factor): (TS28, RNA in situ) PMID:9700199
- Elmo1 (engulfment and cell motility 1): (TS28, RNA in situ) PMID:31521773
- Spire1 (spire type actin nucleation factor 1): (TS28, RNA in situ) PMID:20723621
- Ahi1 (Abelson helper integration site 1): (TS28, immunohistochemistry) PMID:18785627
- Prkcd (protein kinase C, delta): (TS28, RNA in situ) PMID:1477958
- Jph3 (junctophilin 3): (TS28, RNA in situ) PMID:14559359
- Gpr155 (G protein-coupled receptor 155): (TS28, RNA in situ) PMID:20537985
- Gad1 (glutamate decarboxylase 1): (TS28, RNA in situ) PMID:25322942
- Slc29a4 (solute carrier family 29 (nucleoside transporters), member 4): (TS28, immunohistochemistry) PMID:17408864
- Sorcs1 (sortilin-related VPS10 domain containing receptor 1): (TS27, RNA in situ) PMID:24715575; (TS28, RNA in situ) PMID:24715575
- Cygb (cytoglobin): (TS28, RNA in situ) PMID:16899760
- Jph4 (junctophilin 4): (TS28, RNA in situ) PMID:14559359
- Clic4 (chloride intracellular channel 4): (TS28, RNA in situ) PMID:24886590
- Dmrt2 (doublesex and mab-3 related transcription factor 2): (TS28, RNA in situ) PMID:41630050
- Prmt8 (protein arginine N-methyltransferase 8): (TS28, RNA in situ) PMID:17512914
- Wfs1 (wolframin ER transmembrane glycoprotein): (TS28, RNA in situ) PMID:24694561; (TS27, RNA in situ) PMID:24694561
- Adam11 (a disintegrin and metallopeptidase domain 11): (TS28, RNA in situ) PMID:12088751
- Sv2a (synaptic vesicle glycoprotein 2a): (TS28, immunohistochemistry) PMID:23937191; (TS27, immunohistochemistry) PMID:23937191
- Lsamp (limbic system-associated membrane protein): (TS28, RNA in situ) PMID:24633737; (TS28, knock-in reporter) PMID:24633737

Structure: lateral septal nucleus
Identifier: EMAPA:35486
Parent terms: is a brain nucleus; is a septal nucleus; part of lateral septal complex
